# Asperfuran

Organism: Homo sapiens
Source: Probes & Drugs

Targets (8):
- GAA (alpha glucosidase): biochemical pActivity 4.4
- KDM4E (lysine demethylase 4E): biochemical pActivity 4.5
- KMT2A (lysine methyltransferase 2A): biochemical pActivity 4.05
- MAPT (microtubule associated protein tau): biochemical pActivity 4.65
- MEN1 (menin 1): biochemical pActivity 4.85
- POLB (DNA polymerase beta): biochemical pActivity 4.3
- RECQL (RecQ like helicase): biochemical pActivity 4.45
- TGR: biochemical pActivity 4.85
